Organism: Homo sapiens
Source: Alliance of Genome Resources disease annotations
Evidence codes: IEA electronic annotation

Associated genes (1):
- CAMKMT (calmodulin-lysine N-methyltransferase): implicated via orthology, IEA based on Camkmt (Mmu)

Disease: hypotonia-cystinuria syndrome
A syndrome that has material basis in homozygous deletion on chromosome 2p21 that disrupts the SLC3A1 and PREPL genes. The deletion ranges in size from 23.8 to 75.5 kb. Itis characterized_by neonatal and infantile hypotonia and failure to thrive, cystinuria type 1 and nephrolithiasis, growth retardation due to growth hormone deficiency, and minor facial dysmorphism.
Identifier: DOID:0060858
Synonyms: cystinuria with mitochondrial disease
Parent terms: is a chromosomal deletion syndrome; is a intellectual disability; is a mitochondrial metabolism disease; is a Muscle Hypotonia; is a Craniofacial Abnormalities; is a cystinuria
